Relations of Homo sapiens ADIPOQ in MSigDB transcription factor motif sets, through Pathway Commons

ADIPOQ has its expression controlled by NKX2-1; PITX2.